GO term: enzyme-directed rRNA pseudouridine synthesis
Species: Aspergillus nidulans FGSC A4
Database: Gene Ontology annotations
Description: The intramolecular conversion of uridine to pseudouridine during ribosome biogenesis where the enzyme specifies the site that becomes pseudouridylated without using a guide RNA.
Identifier: GO:0000455
Parent terms: is a rRNA pseudouridine synthesis
Aspect: biological process
Evidence codes: IBA biological aspect of ancestor; IEA electronic annotation

Genes annotated directly (3):
- ANIA_00984 (pseudouridine synthase PUS7): involved in, IEA
- ANIA_10936 (pseudouridine synthase family protein): involved in, IBA
- ANIA_05711 (ribosome biogenesis protein TSR3): involved in, IBA; IEA
